Relations of Homo sapiens TRIM22 in curated interaction databases, through Pathway Commons

TRIM22 interacts with CASK (IntAct/BioGRID) [PMID 21988832]; CCNT1 (BioGRID) [PMID 28555140]; CHUK (BioGRID) [PMID 25510414]; CIC (IntAct/BioGRID/HPRD) [PMID 16713569]; CIITA (BioGRID) [PMID 28555140]; CREB1 (IntAct/BioGRID) [PMID 20211142]; EIF4E (BioGRID) [PMID 22509910]; IKBKG (BioGRID) [PMID 32814880]; KCNH1 (HPRD) [PMID 9722534]; KCNH2 (HPRD) [PMID 14525949]; LGALS3 (BioGRID) [PMID 27693506]; LGALS8 (BioGRID) [PMID 27693506]; MFHAS1 (IntAct/BioGRID) [PMID 29513927]; NFE2L2 (BioGRID) [PMID 35636015]; NFKBIA (BioGRID) [PMID 32814880]; NOD2 (BioGRID) [PMID 32319602]; PLEKHF2 (IntAct/BioGRID) [PMID 32296183]; PML (BioGRID) [PMID 28555140, 34795231]; RERE (IntAct/BioGRID/HPRD) [PMID 16713569]; STAT3 (IntAct) [PMID 34591642]; TAB2 (BioGRID) [PMID 23818111]; TAF7 (IntAct/BioGRID) [PMID 20211142]; TIPARP (BioGRID) [PMID 35439318]; TP53BP1 (IntAct/BioGRID) [PMID 29656893]; UBE2D1 (BioGRID) [PMID 32814880].
TRIM22 interacts with USP7 (IntAct/BioGRID/HPRD) [PMID 16713569]; ZZZ3 (IntAct/BioGRID) [PMID 20211142].